GO term: TRAMP complex
Species: Rattus norvegicus
Database: Gene Ontology annotations
Description: A multiprotein complex having distributive polyadenylation activity of a variety of RNA substrates including hypomodified and incorrectly folded tRNAs, pre-snRNAs, pre-snoRNAs, incorrectly spliced or processed pre-mRNAs, cryptic unstable transcripts (CUTs), pre-rRNAs and rRNA fragments released as part of rRNA processing. In S. cerevisiae, the complex consists of either Pap2 (also known as Trf4) or Trf5, Air1 or Air2, and Mtr4, and is involved in RNA 3'-end processing and in RNA surveillance and quality control.
Identifier: GO:0031499
Parent terms: is a nuclear protein-containing complex
Aspect: cellular component
Evidence codes: IBA biological aspect of ancestor; IEA electronic annotation; ISO sequence orthology

Genes annotated directly (5):
- Mtrex (Mtr4 exosome RNA helicase): part of, IEA; ISO
- Tent4a (terminal nucleotidyltransferase 4A): part of, IBA
- Tent4b (terminal nucleotidyltransferase 4B): part of, ISO
- Zcchc7 (zinc finger CCHC-type containing 7): part of, IBA
- Zcchc8 (zinc finger CCHC-type containing 8): part of, IEA; ISO
